microRNA set: Fatty Acid Biosynthesis
Species: Homo sapiens
Database: miEAA, miRPathDB WikiPathways mature

microRNAs (12):
hsa-miR-105-5p, hsa-miR-1269a, hsa-miR-1269b, hsa-miR-1288-3p, hsa-miR-142-3p, hsa-miR-22-3p, hsa-miR-26a-1-3p, hsa-miR-3690, hsa-miR-378a-3p, hsa-miR-4515, hsa-miR-4740-5p, hsa-miR-7845-5p
